# DNA replication

Organism: Candidozyma auris
Source: Gene Ontology annotations
Aspect: biological process
Evidence codes: IEA electronic annotation

The cellular metabolic process in which a cell duplicates one or more molecules of DNA. DNA replication begins when specific sequences, known as origins of replication, are recognized and bound by the origin recognition complex, and ends when the original DNA molecule has been completely duplicated and the copies topologically separated. The unit of replication usually corresponds to the genome of the cell, an organelle, or a virus. The template for replication can either be an existing DNA molecule or RNA.

Genes annotated directly: acts upstream of or within, IEA (58):
B9J08_000087, B9J08_000880, B9J08_001105, B9J08_001258, B9J08_001494, B9J08_001587, B9J08_001667, B9J08_001681, B9J08_001692, B9J08_001693, B9J08_002424, B9J08_002539, B9J08_002724, B9J08_002979, B9J08_003155, B9J08_003338, B9J08_003467, B9J08_003586, B9J08_003880, B9J08_003892, B9J08_004044, B9J08_004301, B9J08_004601, B9J08_005089, B9J08_005112,
B9J08_005258, B9J08_005354, B9J08_005391, B9J08_005418, B9J08_005462, B9J08_005476, CJI97_000092, CJI97_000898, CJI97_000922, CJI97_001110, CJI97_001501, CJI97_001666, CJI97_001723, CJI97_001968, CJI97_002084, CJI97_002145, CJI97_002214, CJI97_002329, CJI97_002343, CJI97_002355, CJI97_002486, CJI97_002619, CJI97_002901, CJI97_003227, CJI97_003541,
CJI97_003659, CJI97_004363, CJI97_004851, CJI97_005196, CJI97_005437, CJI97_005474, CJI97_005559, CJI97_005597

Further genes annotated to more specific terms (37):
B9J08_003896, B9J08_003535, B9J08_004736, CJI97_001130, B9J08_004596, B9J08_001644, B9J08_005515, B9J08_000394, B9J08_004262, B9J08_001474, CJI97_004325, B9J08_005016, B9J08_001236, B9J08_001675, B9J08_004463, B9J08_002845, B9J08_003937, B9J08_001960, B9J08_004954, B9J08_004693, B9J08_002675, B9J08_001220, B9J08_005013, B9J08_001222, B9J08_005241,
B9J08_002051, B9J08_003761, B9J08_005259, B9J08_004166, B9J08_000907, B9J08_000922, RAD51, B9J08_002225, CJI97_001558, RAD18, B9J08_001825, B9J08_001109

Identifier: GO:0006260
Parent terms: is a DNA metabolic process
Child terms with annotated genes: DNA-templated DNA replication (58); DNA damage tolerance (5); DNA replication, removal of RNA primer (1); DNA synthesis involved in DNA replication (2)
